# ZNF442 (zinc finger protein 442)

Organism: Homo sapiens
Source: ChEA3 tissue library, other lower GI
Content: genes co-expressed with the factor in samples of this tissue

Co-expressed genes (300):
RP5-1063M23.3, ERVW-1, RPL13P4, HLA-DPB2, ADAM20, IGSF5, IGFL4, NOTCH2NLA, WHAMMP3, ERVFRD-1, SNX18P3, DYNAP, NAA11, RP11-9J18.1, ANKRD20A19P, AKR1B15, CTD-2311M21.2, TAC4, MTHFD1P1, PRDM7, TPTEP1, AKAP13, ADAM32, ZNF670-ZNF695, TPH2,
B4GALNT2, GOLGA2P11, RLIMP1, RP1-131F15.2, CLCP1, AP000769.1, DNM1P51, RP11-455G16.1, SCART1, SMG1P2, RP11-453N18.1, GADL1, ZNF333, TEX9, ZNF808, TESPA1, HMBOX1, CYP46A1, PTPN20, RPL3L, TPTE2P2, FBXO15, SMG1P1, HLA-L, AL023806.1,
RP11-1023L17.1, CYB5R4, RP11-293K19.1, TAOK1, CARINH, RP11-484L7.1, DGKG, MESTP1, LHFPL5, TRAPPC3L, UNC80, RP5-1021I20.4, SNRPGP18, ZBTB20, XX-CR54.1, CTD-2554C21.2, RP11-568G11.5, SPATA6L, CC2D2B, IQCF3, FBXO25, MTAP, GANC, RP11-484L7.2, SZT2,
SLC38A6, BMS1P17, SPTLC3, NECTIN4-AS1, SMG1, DELEC1, RP11-402L5.2, TIGD1, KCNB1, ZNF471, CFL1P1, MEGF11, KLRD1, AC024560.3, ATXN3, FCRL5, AC008072.1, ZNF571, CFAP69, TTC7B, RP11-315D13.1, SERPINA10, RP11-214J9.1, PPP2R2B, VPS13C,
RPS27P16, AC000367.1, RP4-620E11.4, TPRXL, FCF1P5, TFPI, RP11-182I10.1, CCDC169, INTU, AC007677.2, POU5F2, KYNU, PPIAP10, RP11-275F13.3, RP11-504P24.3, ZNF280D, THADA, KCNV1, FGF13, C12orf60, RP11-124L9.2, SLC2A3P2, NPAP1, CTD-2381F24.1, CECR7,
L3MBTL1, CLN5, RP11-674I16.1, POTEI, SMG1P5, SMG1P6, FAM47E, ATOSA, RP11-815J4.6, RAD9B, FTH1P24, SLFN12L, UHRF2P1, ADCY10P1, AC002543.2, RP11-646I6.3, RP11-749H20.3, DISC1, GLRA1, ITK, WTIP, ZNF839, CCDC125, RP11-631M21.7, PNPLA5,
WDFY3, RP11-726G1.1, AP000350.6, TTC34, CAPS2, AC096921.2, EFHC1, DDX18P5, ZNF562, LIMD1, IGFL3, HSPA8P4, ANKRD6, AP002962.1, AC011242.5, MYLK3, SETP10, SYNE2, USP3, RP11-39E3.5, SACK1A, RP11-157K17.5, ABCA9, RP11-95I19.2, MAGI2,
RP11-182I10.2, DDHD1, ALPK1, RDH16, RP11-629O1.3, ALG1L2, REV3L, H2AZP3, MARK2P8, RP11-775J23.2, HTRA4, ZNF37A, BRD7P4, RP11-381O7.3, USF1P1, MYO9A, EPB41L4A, TMC2, CPN2, NXNL2, FBXL13, RBPMSLP, RP11-317B17.4, ARIH1, PDK1,
RP3-522J7.5, SHQ1, TUBB8P1, ZNF493, SHOC1, TEX35, U51561.1, AC002429.5, CFLAR, CTB-20D2.1, LINC00680, ZNF891, TECRL, COX6CP17, PFN1P2, ZNF765, CTD-2540L5.9, TMC3, ANKEF1, BAZ2B, GCM2, RP11-203P23.2, PLEKHA5, WFDC12, NOPCHAP1,
RAB11FIP1P1, SMG1P3, CHRM5, TMED11P, SETMAR, FBXO24, MTERF1, GOLGA2P5, SUMO2P8, RP4-591B8.2, RGPD5, DET1, PSPC1, KNOP1P2, SRD5A1, LRP2BP, KIAA0825, PGBD2, IQCH, SMG1P7, GGNBP1, ITM2BP1, PUS7L, BMS1P22, NUTM2G,
SBF2, AC025750.5, ZNF675, GAN, RAD51AP1P1, CTC-250P20.1, RP11-239C9.1, RPS6KL1, VPS13D, RPL23AP17, C4BPB, ZNF44, SUGT1, TTN, SUZ12P1, GPATCH2L, LRRC37A3, ACSM6, METTL15, RP11-384A12.1, RP11-705C15.2, UBE2D3P2, CDC42EP3P1, SMG1P4, INTS6,
RNF213, ZNF480, INSL6, CTD-2331H12.8, RP1-37M3.8, ZNF782, RPL5P14, RNF138P1, RP5-979D14.1, AC069063.1, RNASEL, BCLAF3, LRRC37BP1, CCDC30, SMURF2, POTEC, ZNF28, LRIG2, NUTM2D, ATP5F1AP10, ANKLE1, KCNC4, TAS2R3, GAPDHP49, KRT18P31
